Organism: Arabidopsis thaliana
Source: Gene Ontology annotations
Aspect: cellular component
Evidence codes: IBA biological aspect of ancestor; IDA direct assay; IEA electronic annotation

Genes annotated directly (2):
- rpl22 (ribosomal protein L22): part of, IEA; IBA
- RPL18 (ribosomal protein L18): part of, IDA PMID:15955926

Genes annotated directly: part of, IEA (28):
AT1G08360 AT1G26740 AT1G27400 AT1G52370 AT1G67430 AT1G69485 AT1G70600 AT2G42710 AT3G07110 AT3G24830 AT3G49910 AT3G51190 AT4G13170 AT4G36130 AT5G22440 AT5G46160 AT5G48760 AT5G55140 AT5G64670 AT5G67510 EMB2296 EMB3126 PGY1 rpl14 RPL15
rpl2 RPL27AB rpl32

Genes annotated directly: part of, IBA (14):
- EMB3136 (Ribosomal protein L10 family protein)
- AT5G45775 (Ribosomal L5P family protein)
- AT5G11750 (Ribosomal protein L19 family protein)
- AT3G58700 (Ribosomal L5P family protein)
- rpl20 (ribosomal protein L20)
- RPL27
- AT3G54210 (Ribosomal protein L17 family protein)
- AT5G47190 (Ribosomal protein L19 family protein)
- AT4G17560 (Ribosomal protein L19 family protein)
- RPL9 (ribosomal protein L9)
- AT4G11630 (Ribosomal protein L19 family protein)
- RPL21C (Ribosomal protein L21)
- rpl36 (ribosomal protein L36)
- RPL16B (ribosomal protein L16B)

Further genes annotated to more specific terms (145):
- AT1G01100 (60S acidic ribosomal protein family)
- AT1G02830 (Ribosomal L22e protein family)
- AT1G04480 (Ribosomal protein L14p/L23e family protein)
- AT1G07070 (Ribosomal protein L35Ae family protein)
- AT1G09590 (Translation protein SH3-like family protein)
- AT1G09690 (Translation protein SH3-like family protein)
- AT1G12960 (Ribosomal protein L18e/L15 superfamily protein)
- AT1G15250 (Zinc-binding ribosomal protein family protein)
- AT1G18540 (Ribosomal protein L6 family protein)
- AT1G26880 (Ribosomal protein L34e superfamily protein)
- AT1G29070 (Ribosomal protein L34)
- AT1G29965 (Ribosomal protein L18ae/LX family protein)
- AT1G33120 (Ribosomal protein L6 family)
- AT1G36240 (Ribosomal protein L7Ae/L30e/S12e/Gadd45 family protein)
- AT1G41880 (Ribosomal protein L35Ae family protein)
- AT1G52300 (Zinc-binding ribosomal protein family protein)
- AT1G56045 (Ribosomal protein L41 family)
- AT1G57660 (Translation protein SH3-like family protein)
- AT1G57860 (Translation protein SH3-like family protein)
- AT1G74050 (Ribosomal protein L6 family protein)
- AT1G74060 (Ribosomal protein L6 family protein)
- AT1G74270 (Ribosomal protein L35Ae family protein)
- AT1G77940 (Ribosomal protein L7Ae/L30e/S12e/Gadd45 family protein)
- AT1G80750 (Ribosomal protein L30/L7 family protein)
- AT2G01250 (Ribosomal protein L30/L7 family protein)
- AT2G07715 (Nucleic acid-binding, OB-fold-like protein)
- AT2G07725 (Ribosomal L5P family protein)
- AT2G19730 (Ribosomal L28e protein family)
- AT2G19740 (Ribosomal protein L31e family protein)
- AT2G20450 (Ribosomal protein L14)
- AT2G25210 (Ribosomal protein L39 family protein)
- AT2G27535 (ribosomal protein L10A family protein)
- AT2G27710 (60S acidic ribosomal protein family)
- AT2G27720 (60S acidic ribosomal protein family)
- AT2G28815 (50S ribosomal protein L16)
- AT2G32220 (Ribosomal L27e protein family)
- AT2G33370 (Ribosomal protein L14p/L23e family protein)
- AT2G34480 (Ribosomal protein L18ae/LX family protein)
- AT2G36170 (60S ribosomal protein L40-1)
- AT2G37190 (Ribosomal protein L11 family protein)
- AT2G37600 (Ribosomal protein L36e family protein)
- AT2G39390 (Ribosomal L29 family protein)
- AT2G40010 (Ribosomal protein L10 family protein)
- AT2G40205 (Ribosomal protein L41 family)
- AT2G43460 (Ribosomal L38e protein family)
- AT2G44065 (Ribosomal protein L2 family)
- AT2G44120 (Ribosomal protein L30/L7 family protein)
- AT2G44860 (Ribosomal protein L24e family protein)
- AT2G47570 (60S ribosomal protein L18)
- AT2G47610 (Ribosomal protein L7Ae/L30e/S12e/Gadd45 family protein)
- AT3G01740 (Mitochondrial ribosomal protein L37)
- AT3G02190 (Ribosomal protein L39 family protein)
- AT3G05560 (Ribosomal L22e protein family)
- AT3G06680 (Ribosomal L29e protein family)
- AT3G06700 (Ribosomal L29e protein family)
- AT3G08520 (Ribosomal protein L41 family)
- AT3G09200 (Ribosomal protein L10 family protein)
- AT3G09500 (Ribosomal L29 family protein)
- AT3G09630 (Ribosomal protein L4/L1 family)
- AT3G10950 (Zinc-binding ribosomal protein family protein)
- AT3G11120 (Ribosomal protein L41 family)
- AT3G11250 (Ribosomal protein L10 family protein)
- AT3G13580 (Ribosomal protein L30/L7 family protein)
- AT3G13882 (Ribosomal protein L34)
- AT3G14600 (Ribosomal protein L18ae/LX family protein)
- AT3G16080 (Zinc-binding ribosomal protein family protein)
- AT3G16780 (Ribosomal protein L19e family protein)
- AT3G22230 (Ribosomal L27e protein family)
- AT3G23390 (Zinc-binding ribosomal protein family protein)
- AT3G28500 (60S acidic ribosomal protein family)
- AT3G28900 (Ribosomal protein L34e superfamily protein)
- AT3G44590 (60S acidic ribosomal protein family)
- AT3G48960 (Ribosomal protein L13e family protein)
- AT3G53430 (Ribosomal protein L11 family protein)
- AT3G53740 (Ribosomal protein L36e family protein)
- AT3G55170 (Ribosomal L29 family protein)
- AT3G55750 (Ribosomal protein L35Ae family protein)
- AT3G56020 (Ribosomal protein L41 family)
- AT3G59540 (Ribosomal L38e protein family)
- AT3G60245 (Zinc-binding ribosomal protein family protein)
- AT3G62870 (Ribosomal protein L7Ae/L30e/S12e/Gadd45 family protein)
- AT4G00810 (60S acidic ribosomal protein family)
- AT4G01310 (Ribosomal L5P family protein)
- AT4G02230 (Ribosomal protein L19e family protein)
- AT4G05400 (copper ion binding protein)
- AT4G09012 (Mitochondrial ribosomal protein L27)
- AT4G10450 (Ribosomal protein L6 family)
- AT4G14320 (Zinc-binding ribosomal protein family protein)
- AT4G15000 (Ribosomal L27e protein family)
- AT4G16030 (Ribosomal protein L19e family protein)
- AT4G16720 (Ribosomal protein L23/L15e family protein)
- AT4G17390 (Ribosomal protein L23/L15e family protein)
- AT4G18100 (Ribosomal protein L32e)
- AT4G21140 (copper ion-binding protein)
- AT4G26230 (Ribosomal protein L31e family protein)
- AT4G27090 (Ribosomal protein L14)
- AT4G29410 (Ribosomal L28e protein family)
- AT4G31985 (Ribosomal protein L39 family protein)
- AT5G02450 (Ribosomal protein L36e family protein)
- AT5G02610 (Ribosomal L29 family protein)
- AT5G02870 (Ribosomal protein L4/L1 family)
- AT5G14290 (Mitochondrial ribosomal protein L37)
- AT5G23900 (Ribosomal protein L13e family protein)
- AT5G24510 (60S acidic ribosomal protein family)
- AT5G27330 (Prefoldin chaperone subunit family protein)
- AT5G27770 (Ribosomal L22e protein family)
- AT5G27850 (Ribosomal protein L18e/L15 superfamily protein)
- AT5G39800 (Mitochondrial ribosomal protein L27)
- AT5G40040 (60S acidic ribosomal protein family)
- AT5G40080 (Mitochondrial ribosomal protein L27)
- AT5G46430 (Ribosomal protein L32e)
- AT5G47700 (60S acidic ribosomal protein family)
- AT5G51610 (Ribosomal protein L11 family protein)
- AT5G56710 (Ribosomal protein L31e family protein)
- AT5G60670 (Ribosomal protein L11 family protein)
- ATL5
- BBC1 (breast basic conserved 1)
- emb1473 (Ribosomal protein L13 family protein)
- emb2171 (Ribosomal protein L14p/L23e family protein)
- emb2386 (Ribosomal protein L19e family protein)
- HLL (Ribosomal protein L14p/L23e family protein)
- NFD1 (Ribosomal protein L21)
- PGY2 (Ribosomal protein L6 family)
- PRPL11 (plastid ribosomal protein l11)
- PRPL35 (Ribosomal protein L35)
- RLK902
- RP1
- RPL10B (Ribosomal protein L16p/L10e family protein)
- RPL12-A (ribosomal protein L12-A)
- RPL12-B (ribosomal protein L12-B)
- RPL12-C (ribosomal protein L12-C)
- rpl16 (ribosomal protein L16)
- RPL16A
- rpl23 (ribosomal protein L23)
- RPL23AA (ribosomal protein L23AA)
- RPL23AB (ribosomal protein L23AB)
- RPL24A (ribosomal protein L24)
- RPL34 (ribosomal protein L34)
- RPL3B (R-protein L3 B)
- RPL3P (ribosomal protein L3 plastid)
- RPL4 (ribosomal protein L4)
- RPL5B (ribosomal protein L5 B)
- SAC52 (Ribosomal protein L16p/L10e family protein)
- SAG24 (senescence associated gene 24)
- STV1 (Ribosomal protein L24e family protein)

GO term: large ribosomal subunit
The larger of the two subunits of a ribosome. Two sites on the ribosomal large subunit are involved in translation, namely the aminoacyl site (A site) and peptidyl site (P site).
Identifier: GO:0015934
Synonyms: ribosomal large subunit
Parent terms: is a ribosomal subunit
Child terms with annotated genes: organellar large ribosomal subunit (27); cytosolic large ribosomal subunit (144)
